# autosomal recessive nonsyndromic deafness 77

Organism: Danio rerio
Source: Alliance of Genome Resources disease annotations
Evidence codes: IEA electronic annotation

An autosomal recessive nonsyndromic deafness that is characterized by postlingual onset with moderate to profound, progressive hearing loss and has material basis in mutation in the LOXHD1 gene on chromosome 18q21.

Associated genes (2):
- loxhd1b (lipoxygenase homology PLAT domains 1b): implicated via orthology, IEA based on LOXHD1 (Hsa)
- loxhd1a (lipoxygenase homology PLAT domains 1a): implicated via orthology, IEA based on LOXHD1 (Hsa)

Identifier: DOID:0110525
Synonyms: autosomal recessive deafness 77; autosomal recessive deafness type 77; AUTOSOMAL RECESSIVE NONSYNDROMIC HEARING LOSS 77; DFNB77
Parent terms: is a autosomal recessive nonsyndromic deafness
